Gene set: cognitive performance
Species: Homo sapiens
Database: Harmonizome dataset GAD Gene-Disease Associations
Description: Tests designed to assess neurological function associated with certain behaviors. They are used in diagnosing brain dysfunction or damage and central nervous system disorders or injury. (Experimental Factor Ontology, EFO_0003926)
Set type: disease
Association: gene-disease associations curated from genetic association studies
Measurement: genetic association by data aggregation from genome-wide association and other genetic association studies

Genes (68):
- CAPN5 (calpain 5)
- API5 (apoptosis inhibitor 5)
- KIAA1217 (KIAA1217)
- TAL2 (TAL bHLH transcription factor 2)
- TBC1D32 (TBC1 domain family member 32)
- PHLDB2 (pleckstrin homology like domain family B member 2)
- TBC1D30 (TBC1 domain family member 30)
- VCX3B (variable charge X-linked 3B)
- MDM4 (MDM4 regulator of p53)
- CCDC167 (coiled-coil domain containing 167)
- GORASP2 (golgi reassembly stacking protein 2)
- RIT2 (Ras like without CAAX 2)
- FBXO40 (F-box protein 40)
- AFAP1L2 (actin filament associated protein 1 like 2)
- MTHFD1 (methylenetetrahydrofolate dehydrogenase, cyclohydrolase and formyltetrahydrofolate synthetase 1)
- DSEL (dermatan sulfate epimerase like)
- NCALD (neurocalcin delta)
- SH3GL2 (SH3 domain containing GRB2 like 2, endophilin A1)
- UNC13C (unc-13 homolog C)
- FAM167A-AS1 (FAM167A antisense RNA 1)
- TOX (thymocyte selection associated high mobility group box)
- KCNB2 (potassium voltage-gated channel subfamily B member 2)
- FMR1 (fragile X messenger ribonucleoprotein 1)
- RIPK2 (receptor interacting serine/threonine kinase 2)
- CPVL (carboxypeptidase vitellogenic like)
- RNU6-2 (RNA, U6 small nuclear 2)
- GABRB3 (gamma-aminobutyric acid type A receptor subunit beta3)
- MOBP (myelin associated oligodendrocyte basic protein)
- IMMP2L (inner mitochondrial membrane peptidase subunit 2)
- GRIP2 (glutamate receptor interacting protein 2)
- GRIN2B (glutamate ionotropic receptor NMDA type subunit 2B)
- CORO2B (coronin 2B)
- RIMS1 (regulating synaptic membrane exocytosis 1)
- CDKL1 (cyclin dependent kinase like 1)
- FLT1 (fms related receptor tyrosine kinase 1)
- GTF2E2 (general transcription factor IIE subunit 2)
- PKNOX1 (PBX/knotted 1 homeobox 1)
- SLC24A2 (solute carrier family 24 member 2)
- GRIK4 (glutamate ionotropic receptor kainate type subunit 4)
- NCOR2 (nuclear receptor corepressor 2)
- FAM91A1 (family with sequence similarity 91 member A1)
- HCCS (holocytochrome c synthase)
- IDS (iduronate 2-sulfatase)
- FAM135B (family with sequence similarity 135 member B)
- JAM2 (junctional adhesion molecule 2)
- FAM131C (family with sequence similarity 131 member C)
- SEC14L1 (SEC14 like lipid binding 1)
- HLA-E (major histocompatibility complex, class I, E)
- PLCXD2 (phosphatidylinositol specific phospholipase C X domain containing 2)
- TSHZ3 (teashirt zinc finger homeobox 3)
- MCTP2 (multiple C2 and transmembrane domain containing 2)
- ARPP21 (cAMP regulated phosphoprotein 21)
- ATL1 (atlastin GTPase 1)
- BICDL1 (BICD family like cargo adaptor 1)
- JUN (Jun proto-oncogene, AP-1 transcription factor subunit)
- FAT4 (FAT atypical cadherin 4)
- NRIP1 (nuclear receptor interacting protein 1)
- VANGL2 (VANGL planar cell polarity protein 2)
- VPS41 (VPS41 subunit of HOPS complex)
- NEK6 (NIMA related kinase 6)
- FAM177B (family with sequence similarity 177 member B)
- EHHADH (enoyl-CoA hydratase and 3-hydroxyacyl CoA dehydrogenase)
- DNAJC15 (DnaJ heat shock protein family (Hsp40) member C15)
- PLCB1 (phospholipase C beta 1)
- LIPC (lipase C, hepatic type)
- NIN (ninein)
- HIKESHI (heat shock protein nuclear import factor hikeshi)
- RNU6-1 (RNA, U6 small nuclear 1)
